Gene list: PMC2881026-1471-2164-11-292.nxml--LPS Stimulation IRF6
Species: Homo sapiens
Database: Enrichr library Rummagene transcription factors
Study: PMC2881026
Set type: gene sets mined from supplementary tables of open-access papers
Resource: https://rummagene.com/

Genes (15):
- CCL2 (C-C motif chemokine ligand 2)
- CCL8 (C-C motif chemokine ligand 8)
- CST3 (cystatin C)
- CXCL1 (C-X-C motif chemokine ligand 1)
- CXCL2 (C-X-C motif chemokine ligand 2)
- CXCL3 (C-X-C motif chemokine ligand 3)
- CXCL5 (C-X-C motif chemokine ligand 5)
- CXCL6 (C-X-C motif chemokine ligand 6)
- FN1 (fibronectin 1)
- FOLR1 (folate receptor alpha)
- LYZ (lysozyme)
- S100A9 (S100 calcium binding protein A9)
- SAA1 (serum amyloid A1)
- SAA2 (serum amyloid A2)
- SOD2 (superoxide dismutase 2)
